# Human papillomavirus 132 E2 (gene: E2)

Organism: Homo sapiens
Source: Enrichr library Virus-Host PPI P-HIPSTer 2020
Set type: human proteins that interact, or are predicted to interact, with a virus or viral protein
Resource: http://phipster.org/

Genes (41):
ARHGEF11, ARHGEF4, ATM, BAG3, BRCA1, BRD4, BRDT, CD8A, CDK2, CSNK2A1, DAAM1, DIAPH1, ENAH, ESR1, EVL, EZR, FASLG, FMNL1, FN1, GRB2, GSK3B, HSP90AA1, LRRK2, PFAS, SFN,
SRC, SRPK2, STAT1, STAT3, VARS1, VCAM1, VCP, VCPIP1, WASF1, YLPM1, YWHAB, YWHAE, YWHAG, YWHAH, YWHAQ, YWHAZ
